# Dysplastic pulmonary valve

Organism: Homo sapiens
Source: Human Phenotype Ontology gene annotations

A congenital malformation of the pulmonary valve characterized by leaflet deformation.

Genes with this phenotype in their diseases (4):
- DDX3X (DEAD-box helicase 3 X-linked): intellectual disability, X-linked 102 (OMIM:300958, 1/5)
- KAT5 (lysine acetyltransferase 5): neurodevelopmental disorder with dysmorphic facies, sleep disturbance, and brain abnormalities (OMIM:619103, 1/3)
- POLR3A (RNA polymerase III subunit A): Wiedemann-Rautenstrauch syndrome (ORPHA:3455, very rare)
- ZNF699 (zinc finger protein 699): DEGCAGS syndrome (OMIM:619488, 1/13)

Identifier: HP:0005164
Synonyms: Dysplasia of pulmonary valve; Pulmonary valve dysplasia
Parent terms: is a Abnormal pulmonary valve morphology
